basal part of cell (GO:0045178)
Gallus gallus, miEAA, GO Annotations indirect mature

microRNAs (1):
- gga-miR-221-3p
